c-di-GMP signaling
Rattus norvegicus, Gene Ontology annotations

Any process that mediates the transfer of information from one cell to another using c-di-GMP as the signal.

Identifier: GO:0061939
Synonyms: 3',5'-cyclic di-GMP signaling; cyclic di-(3':5')-guanosine monophosphate signaling; cyclic di-GMP signaling; cyclic diguanylate signaling
Parent terms: is a cell-cell signaling
Aspect: biological process
Evidence codes: IEA electronic annotation; ISO sequence orthology

Genes annotated directly (2):
- Nppc (natriuretic peptide C): involved in, IEA; ISO
- Npr2 (natriuretic peptide receptor 2): involved in, ISO
